Organism: Homo sapiens
Source: miEAA, GO Annotations indirect mature

microRNAs (137):
hsa-miR-103a-3p hsa-miR-106a-3p hsa-miR-106a-5p hsa-miR-106b-5p hsa-miR-1250-3p hsa-miR-125a-3p hsa-miR-125a-5p hsa-miR-1277-5p hsa-miR-1306-5p hsa-miR-137-3p hsa-miR-150-5p hsa-miR-151a-5p hsa-miR-151b hsa-miR-15a-5p hsa-miR-15b-5p hsa-miR-16-5p hsa-miR-17-5p hsa-miR-181a-5p hsa-miR-181b-5p hsa-miR-181c-5p hsa-miR-181d-5p hsa-miR-186-3p hsa-miR-195-5p hsa-miR-203b-3p hsa-miR-20a-5p
hsa-miR-20b-5p hsa-miR-212-5p hsa-miR-218-5p hsa-miR-25-3p hsa-miR-302a-3p hsa-miR-302b-3p hsa-miR-302c-3p hsa-miR-302d-3p hsa-miR-302e hsa-miR-3125 hsa-miR-3136-3p hsa-miR-3150b-3p hsa-miR-3158-3p hsa-miR-3189-3p hsa-miR-32-5p hsa-miR-320a-3p hsa-miR-335-5p hsa-miR-33a-3p hsa-miR-3606-3p hsa-miR-363-3p hsa-miR-3667-3p hsa-miR-367-3p hsa-miR-3672 hsa-miR-369-3p hsa-miR-372-3p
hsa-miR-373-3p hsa-miR-374a-5p hsa-miR-374b-5p hsa-miR-375-3p hsa-miR-378a-5p hsa-miR-3916 hsa-miR-3925-5p hsa-miR-3934-5p hsa-miR-410-3p hsa-miR-424-5p hsa-miR-4261 hsa-miR-4262 hsa-miR-4271 hsa-miR-4282 hsa-miR-431-5p hsa-miR-433-3p hsa-miR-4438 hsa-miR-4480 hsa-miR-4496 hsa-miR-451b hsa-miR-4635 hsa-miR-4680-5p hsa-miR-4725-3p hsa-miR-4731-5p hsa-miR-4755-3p
hsa-miR-4757-5p hsa-miR-4784 hsa-miR-497-5p hsa-miR-5000-5p hsa-miR-5006-5p hsa-miR-5011-5p hsa-miR-502-5p hsa-miR-505-5p hsa-miR-5089-5p hsa-miR-512-3p hsa-miR-513a-3p hsa-miR-513c-3p hsa-miR-519d-3p hsa-miR-520a-3p hsa-miR-520b-3p hsa-miR-520c-3p hsa-miR-520d-3p hsa-miR-520e-3p hsa-miR-520g-3p hsa-miR-520h hsa-miR-526b-3p hsa-miR-541-5p hsa-miR-543 hsa-miR-548a-3p hsa-miR-548ar-3p
hsa-miR-548az-3p hsa-miR-548c-3p hsa-miR-548e-3p hsa-miR-548f-3p hsa-miR-5582-3p hsa-miR-5589-5p hsa-miR-561-5p hsa-miR-5681a hsa-miR-5692b hsa-miR-5692c hsa-miR-577 hsa-miR-6077 hsa-miR-619-5p hsa-miR-640 hsa-miR-6504-3p hsa-miR-6506-5p hsa-miR-6744-3p hsa-miR-6780b-5p hsa-miR-6783-5p hsa-miR-6790-3p hsa-miR-6807-5p hsa-miR-6821-3p hsa-miR-6830-5p hsa-miR-6835-3p hsa-miR-6838-5p
hsa-miR-6859-5p hsa-miR-6864-3p hsa-miR-6878-3p hsa-miR-7151-3p hsa-miR-7155-3p hsa-miR-7158-3p hsa-miR-764 hsa-miR-873-3p hsa-miR-889-3p hsa-miR-92a-3p hsa-miR-92b-3p hsa-miR-93-5p

microRNA set: terminal cisterna (GO:0014802)
